# nitrate transmembrane transporter activity

Organism: Homo sapiens
Source: Gene Ontology annotations
Aspect: molecular function
Evidence codes: IBA biological aspect of ancestor

Enables the transfer of nitrate ions (NO3-) from one side of a membrane to the other.

Genes annotated directly (1):
- AQP6 (aquaporin 6): enables, IBA

Identifier: GO:0015112
Parent terms: is a transmembrane transporter activity
